dbGAP Gene-Trait Associations
Organism: Homo sapiens
Source: Harmonizome
Gene-trait associations curated from genetic association studies

EGR2 (Sarcoma, Ewing; disease cluster belonging to disease group cancer (Genetic Association Database))
APOL1 (Glomerulosclerosis, Focal Segmental)
KIF1B, C2, EFCAB11 (Carcinoma, Hepatocellular)
KCNQ1 (L-Lactate Dehydrogenase; disease cluster belonging to disease group metabolic (Genetic Association Database))
ZBTB12, C2, HLA-DPB1 (Hepatitis B Vaccines; disease cluster belonging to disease group infection (Genetic Association Database))
ASIC2, STAB2, VAV2 (F8 protein, human [Supplementary Concept]; trait belonging to MESH category other (Database of Genotypes and Phenotypes))
IL6R (Receptors, Interleukin-6; disease cluster belonging to disease group immune (Genetic Association Database))
MC1R, PADI6 (Carcinoma, Basal Cell)
KLK3, MSMB, HNF1B, CLPTM1L (Prostate-Specific Antigen; disease cluster belonging to disease group normalvariation (Genetic Association Database))
SMAD7, LAMA5, POU2AF3, RHPN2, CDH1, MYNN (Colorectal Neoplasms; uncontrolled cell growth (neoplasia) occurring in the colon, rectum or vermiform appendix. (Experimental Factor Ontology, EFO_0004142))
ABO, F5, F11 (Venous Thrombosis; Formation of a blood clot (thrombus) inside a vein, causing the obstruction of blood flow. (Human Phenotype Ontology, HP_0004936))
CFHR3 (Meningococcal Infections; Infections with bacteria of the species NEISSERIA MENINGITIDIS. (Experimental Factor Ontology, EFO_0004249))
HNF1B (Endometrial Neoplasms)
SLC14A2, RSPO3 (Blood Urea Nitrogen; disease cluster belonging to disease group metabolic (Genetic Association Database))
GCKR, RPS11 (Serum Albumin; disease cluster belonging to disease group metabolic (Genetic Association Database))
IL13, GATA3-AS1, PVT1, CAST, ERAP1 (Hodgkin Disease; A lymphoma that is marked by the presence of a type of cell called the Reed-Sternberg cell. (Human Disease Ontology, DOID_8567))
PHACTR1, COL4A2, COL4A1 (Vascular Calcification; Abnormal calcification of the vasculature. (Human Phenotype Ontology, HP_0004934))
TSBP1, VTCN1 (Arthritis, Juvenile Rheumatoid)
PROCR, DNAJC6, MYH7B, ELMO1, FRMD6 (Blood Coagulation Factor Inhibitors; disease cluster belonging to disease group hematological (Genetic Association Database))
SIK3, LINC01312 (Pyloric Stenosis, Hypertrophic)
DAPK1 (Drug Toxicity)
DPP6 (Movement Disorders)
RASIP1, ATXN2 (Retinal Vein; Central retinal vein and its tributaries. It runs a short course within the optic nerve and then leaves and empties into the superior ophthalmic vein or cavernous sinus. (Experimental Factor Ontology, EFO_0004271))
SORCS2 (Insulin-Like Growth Factor Binding Protein 4; disease cluster belonging to disease group metabolic (Genetic Association Database))
LRP1, DAB2IP, CDKN2B-AS1 (Aortic Aneurysm, Abdominal)
PUS10 (Intestinal Diseases)
KIF16B, SLC12A2, FGF12 (Carcinoid Tumor; A tumor formed from the endocrine (argentaffin) cells of the mucosal lining of a variety of organs including the stomach and intestine. These cells are from neuroectodermal origin. (Human Phenotype Ontology, HP_0100570))
GALM (Serotonin Plasma Membrane Transport Proteins; disease cluster belonging to disease group neurological (Genetic Association Database))
PKNOX2 (Substance-Related Disorders)
RGS6 (Smoking Cessation; Discontinuation of the habit of smoking, the inhaling and exhaling of tobacco smoke. (Experimental Factor Ontology, EFO_0004319))
